Organism: Canis lupus familiaris
Source: Gene Ontology annotations
Aspect: molecular function
Evidence codes: IEA electronic annotation

Genes annotated directly (1):
- EP300 (E1A binding protein p300): enables, IEA

GO term: histone isonicotinyltransferase activity
Catalysis of the reaction: isonicotinyl-CoA + histone = coA + N(6)-isonicotinyl-histone.
Identifier: GO:0140230
Parent terms: is a histone modifying activity
